# DNA replication

Organism: Nakaseomyces glabratus CBS 138
Source: Gene Ontology annotations
Aspect: biological process
Evidence codes: IEA electronic annotation

The cellular metabolic process in which a cell duplicates one or more molecules of DNA. DNA replication begins when specific sequences, known as origins of replication, are recognized and bound by the origin recognition complex, and ends when the original DNA molecule has been completely duplicated and the copies topologically separated. The unit of replication usually corresponds to the genome of the cell, an organelle, or a virus. The template for replication can either be an existing DNA molecule or RNA.

Genes annotated directly: acts upstream of or within, IEA (30):
CAGL0H10230g CAGL0L08068g CAGL0B03707g CAGL0H02849g CAGL0F00451g CAGL0J08008g CAGL0J04444g CAGL0K04983g CAGL0D03080g CAGL0J03146g CAGL0F04939g CAGL0J06424g CAGL0L12958g CAGL0L02673g CAGL0D04466g CAGL0H06589g CAGL0K08602g CAGL0E05324g CAGL0L00407g CAGL0L01397g CAGL0G09801g CAGL0J08030g CAGL0D01738g CAGL0F04323g CAGL0K02431g
CAGL0H00759g CAGL0I08371g CAGL0I07645g CAGL0M05423g CAGL0M03575g

Further genes annotated to more specific terms (33):
- CAGL0L07348g
- CAGL0L09471g
- CAGL0D02596g
- CAGL0D04862g
- CAGL0L01749g
- CAGL0J03586g
- CAGL0I03410g
- CAGL0D01716g
- CAGL0J06512g
- CAGL0J10208g
- CAGL0I02222g
- CAGL0A03256g
- CAGL0M02035g
- CAGL0J01980g
- CAGL0K00605g
- CAGL0D04268g
- CAGL0L03454g
- CAGL0F02959g
- CAGL0L08844g
- RFA1 (replication factor A subunit protein RFA1)
- CAGL0G08470g
- CAGL0L11198g
- CAGL0L04290g
- CAGL0G06666g
- CAGL0G02211g
- CAGL0F06149g
- CAGL0I05544g
- CAGL0M11550g
- CAGL0K05731g
- RPN10 (proteasome regulatory particle base subunit RPN10)
- YKU70 (ATP-dependent DNA helicase YKU70)
- CAGL0K01815g
- RAD50 (MRX complex DNA-binding subunit)

Identifier: GO:0006260
Parent terms: is a DNA metabolic process
Child terms with annotated genes: DNA-templated DNA replication (48); DNA damage tolerance (6); DNA replication, removal of RNA primer (1); DNA synthesis involved in DNA replication (3)
